Organism: Rattus norvegicus
Source: Alliance of Genome Resources disease annotations
Evidence codes: IEA electronic annotation

Associated genes (2):
- Bmp4 (bone morphogenetic protein 4): implicated via orthology, IEA based on Bmp4 (Mmu)
- Foxc1 (forkhead box C1): implicated via orthology, IEA based on FOXC1 (Hsa)

Disease: Axenfeld-Rieger syndrome type 3
An Axenfeld-Rieger characterized by an anteriorly displaced Schwalbe line, the presence of another ocular anomaly (hypoplasia of iris stroma, corectopia, or iridocorneal adhesions), and nonocular anomalies including maxillary hypoplasia, hypodontia, microdontia, protuberant periumbilical skin, sensorineural hearing loss, and congenital cardiac or renal anomalies syndrome that has material basis in heterozygous mutation in the FOXC1 gene on chromosome 6p25.
Identifier: DOID:0110122
Synonyms: anterior chamber cleavage syndrome; anterior segment mesenchymal dysgenesis; Axenfeld-Rieger anomaly with cardiac defects and/or sensorineural hearing loss; RIEG3; Rieger syndrome type 3
Parent terms: is a Axenfeld-Rieger syndrome
